# Lung V2 (HLCA)-ann Level 5-Alveolar Mφ MT-positive

Organism: Homo sapiens
Source: Enrichr library Azimuth 2023
Set type: marker genes of a cell type
Resource: https://azimuth.hubmapconsortium.org/

Genes (9):
- APOC1 (apolipoprotein C1)
- FABP4 (fatty acid binding protein 4)
- MT1X (metallothionein 1X)
- LGALS1 (galectin 1)
- CTSZ (cathepsin Z)
- MT2A (metallothionein 2A)
- CCL18 (C-C motif chemokine ligand 18)
- UPP1 (uridine phosphorylase 1)
- CTSL (cathepsin L)
